GO term: L-cysteine biosynthetic process
Species: Candida dubliniensis CD36
Database: Gene Ontology annotations
Description: The chemical reactions and pathways resulting in the formation of L-cysteine, 2-amino-3-mercaptopropanoic acid.
Identifier: GO:0019344
Synonyms: cysteine anabolism; cysteine biosynthesis; cysteine formation; cysteine synthesis
Parent terms: is a sulfur amino acid biosynthetic process; is a serine family amino acid biosynthetic process; is a proteinogenic amino acid biosynthetic process
Aspect: biological process
Evidence codes: IEA electronic annotation

Genes annotated directly: acts upstream of or within, IEA (5):
CD36_10900, CD36_63080, CD36_73880, MET15, SNZ1
